Organism: Homo sapiens
Source: miEAA, miRPathDB GO Biological process mature

microRNAs (11):
hsa-miR-30c-5p, hsa-miR-493-3p, hsa-miR-138-5p, hsa-miR-3939, hsa-miR-26a-5p, hsa-miR-182-5p, hsa-miR-27a-3p, hsa-miR-101-3p, hsa-miR-141-3p, hsa-miR-125a-5p, hsa-miR-203a-3p

microRNA set: regulation of circadian rhythm
